Kinase: TEK (TEK receptor tyrosine kinase)
Organism: Homo sapiens
Source: KEA3, HIPPIE library
Content: binding partners from HIPPIE

Interacting proteins (37):
- AKT1 (AKT serine/threonine kinase 1)
- ANGPT1 (angiopoietin 1)
- ANGPT2 (angiopoietin 2)
- ANGPT4 (angiopoietin 4)
- ANGPTL1 (angiopoietin like 1)
- APP (amyloid beta precursor protein)
- CAV1 (caveolin 1)
- CBL (Cbl proto-oncogene)
- DOK2 (docking protein 2)
- DOK4 (docking protein 4)
- DUSP18 (dual specificity phosphatase 18)
- GRB14 (growth factor receptor bound protein 14)
- GRB2 (growth factor receptor bound protein 2)
- GRB7 (growth factor receptor bound protein 7)
- IKBKG (inhibitor of nuclear factor kappa B kinase regulatory subunit gamma)
- ILKAP (ILK associated serine/threonine phosphatase)
- MAPK3 (mitogen-activated protein kinase 3)
- PIK3R1 (phosphoinositide-3-kinase regulatory subunit 1)
- PKM (pyruvate kinase M1/2)
- PTK2 (protein tyrosine kinase 2)
- PTPN11 (protein tyrosine phosphatase non-receptor type 11)
- PTPN12 (protein tyrosine phosphatase non-receptor type 12)
- PTPRB (protein tyrosine phosphatase receptor type B)
- PTPRC (protein tyrosine phosphatase receptor type C)
- PTPRG (protein tyrosine phosphatase receptor type G)
- PTPRJ (protein tyrosine phosphatase receptor type J)
- PTPRK (protein tyrosine phosphatase receptor type K)
- PTPRO (protein tyrosine phosphatase receptor type O)
- PTPRR (protein tyrosine phosphatase receptor type R)
- SHC1 (SHC adaptor protein 1)
- SOCS1 (suppressor of cytokine signaling 1)
- STAT5A (signal transducer and activator of transcription 5A)
- STAT5B (signal transducer and activator of transcription 5B)
- STYX (serine/threonine/tyrosine interacting protein)
- TEK (TEK receptor tyrosine kinase)
- TIE1 (tyrosine kinase with immunoglobulin like and EGF like domains 1)
- TNIP2 (TNFAIP3 interacting protein 2)
